Organism: Mus musculus
Source: miEAA, miRWalk GO mature

microRNAs (17):
mmu-miR-124-3p, mmu-miR-136-5p, mmu-miR-149-5p, mmu-miR-17-5p, mmu-miR-181a-5p, mmu-miR-223-3p, mmu-miR-26a-5p, mmu-miR-297a-5p, mmu-miR-301b-3p, mmu-miR-30e-5p, mmu-miR-324-3p, mmu-miR-33-5p, mmu-miR-340-5p, mmu-miR-425-5p, mmu-miR-758-3p, mmu-miR-7b-5p, mmu-miR-9-5p

microRNA set: GO0034185 apolipoprotein binding
